Compound: ICX5609205
Species: Homo sapiens
Database: Probes & Drugs

Targets (4):
- PDE4A (phosphodiesterase 4A): biochemical pActivity 6.28
- PDE4B (phosphodiesterase 4B): biochemical pActivity 6.28
- PDE4C (phosphodiesterase 4C): biochemical pActivity 6.28
- PDE4D (phosphodiesterase 4D): biochemical pActivity 6.28
